Organism: Homo sapiens
Source: GTRD 20.06 (part 4 of 8)
Method: at least one ChIP-seq meta-cluster of the factor in the promoter, -1000 to +100 bp from the transcription start site

Bound genes, continued:
STIP1, ZNF639, MS4A7, OPLAH, HACL2, MED29, ENSG00000244065, ZFHX3, FAM187A, AC087521.3, LINC01511, PHKG1, ENSG00000283563, MRM2, AL356859.1, DBNDD2, ZSCAN25, CSRNP3, LRRC9, NRROS, ENSG00000244619, PHACTR4, POGLUT1, AKNA, PRODHLP,
BRD1, ZBED3-AS1, AQP3, NPTN, PWP1, COX7A2L, REXO2, SNAPC3, LINC02901, HOXB7, DNAJC27-AS1, APMAP, AC090229.1, DGCR8, P2RX5-TAX1BP3, GTF2IRD1P1, SLC25A40, CCR5, FAM193B, SEC22B, ENSG00000237601, LINC02583, PLOD3, TSEN2, VSIG10,
ENSG00000232022, AC074212.1, KICS2, KIF12, SLC25A10, HCFC1, ARHGEF17, RBM33-DT, MIR7-3HG, ZNF684, ENSG00000228236, ENSG00000278966, ZNF808, TOP2B, DNAJC12, DGUOK-AS1, C1orf54, ENSG00000279859, DCAF8-DT, MIR6821, GAPVD1, AC004918.4, IMP4, ODF2, TYRO3,
HEXB, DCAF4L2, WASF1, SNF8, PNPLA3, ZBTB38, AL137779.1, FGF14-AS2, AP001189.5, LLGL2, TEX261, TNFRSF10C, LOC105370103, KANSL1L, MAGI1, DPM1, TRIM52, NOL8, TIA1, IPO8, MIR103A2, ZNF506, EMX2OS, AC018685.2, PCSK6-AS1,
MTCL2, SEPSECS, LINC01849, FABP3, LINC01824, MYORG, CLUL1, FIRRM, OSTF1, PVALEF, TTC9C, KAZN, ENSG00000238279, FKBP2, LENG8, LOC124906892, SLC39A7, LNCOC1, TMEM52, ENSG00000234279, SHMT2, POLR2L, C2CD5, RPUSD3, CA8,
NDST3, MPV17L2, CD68, ENSG00000281641, NOXO1, VPS13B, CDC42EP1, WIPF3, MIR5684, AP000282.1, ENSG00000250282, UROD, PUS10, STRN3, AC008875.1, AC245014.3, CD80, ENSG00000237728, FAM222A, TRAV8-6, ZFP30, PRR29, ERBIN, PNRC2, ERRFI1,
ATF7-NPFF, BLOC1S5-TXNDC5, TNRC6B, PSPHP1, ZSWIM7, ENSG00000259409, KIAA0753, MIR132, PEX11B, ENSG00000280893, ENSG00000176912, AL020994.1, ENSG00000227236, CIMIP2C, ENSG00000249741, MIR4777, CP, CCT8L1P, ENSG00000105793, PPM1D, TYMS, CCAR1, GOLGA7B-DT, CDR2L, EIF2B5,
VPS13A, TPSP2, KLHL22, NRM, ADGRA3, COL1A2, DMAC2, AC092143.2, AL157832.1, CACNA1E, AL132857.1, ENSG00000253477, C9orf72, RAD1, ZNF468, ZNF620, PA2G4, EPM2A-DT, AIP, SUGP1, ZC3H15, SLFN12, CYP4F8, USH2A, DSC1,
TSFM, AL645608.2, SZRD1, SLC30A4, ENSG00000225446, ARL17B, OTUD6B, AC018553.2, NOP2, RELCH, ALX4, PPIAP68, H3C1, ZC2HC1C, DNAJC3-DT, ENSG00000269243, AL118522.1, LINC00539, AC106795.3, AMPD3, AC026471.1, ELMO3, ZCRB1, PDCD7, PLCXD2,
ASXL2, CLMP, ENSG00000258474, ZNF253, ACBD4, ZNF516, PIK3C3, ENSG00000279584, FHL3, IFI35, CCDC87, SYK, CRYBB2P1, ZNF426-DT, CCDC177, DRAM1, INPP5K, HPS4, ZNF519, ENSG00000230899, PIAS1, ZKSCAN4, ENSG00000225407, EXOC1, SPRY4,
LINC01215, RSU1, ENSG00000263884, LRRC3-DT, CCND3, CACNA1H, EBF2, ENSG00000272269, MAN1A2, ENSG00000269514, ENSG00000254027, AC103925.1, IL22RA1, AC010997.3, FZD4, ENSG00000253125, STRN, ENSG00000230952, AC131971.1, USP7, EFCAB11, PDZD7, MSH2, AC108002.1, RB1CC1,
IRF1, TRGV7, PRR14L, LOC101929270, ENSG00000259060, TMEM216, AC100791.2, XK, MIR320A, CYB5R1, ENSG00000259843, BANP, CDC50B, KHNYN, NRAS, ARFGEF2, ENSG00000280717, RN7SKP114, ENSG00000280017, RSPH14, AGK, SENP2, RPS4Y1, LINC01227, EEFSEC,
CFAP20DC, ASAH1, ITGA3, NFX1, IL17D, ENSG00000244153, POLR3A, ANK1, ENSG00000227685, C18orf54, ENSG00000278292, RGS19, ECI1, VCAN, DPYSL2, ENSG00000283228, POLDIP2, AL132712.1, ENSG00000263798, AC009961.1, PPA1, AP000936.1, ENSG00000261067, RTRAF, AP1B1P2,
ENSG00000254732, RNF187, ENSG00000257252, CLEC2D, ITIH1, ENTPD8, DMKN, CSDE1, ENSG00000259899, SH3BP1, UBR5, CBX8, MCEE, LRCH4, ZNF211, BIN1, NPY, CEP44, CIB2, SCUBE2, ZNF70, LYSMD2, TMSB4X, TRAPPC3, ACOT7,
KCNK9, TGFBR2, RXRA, AC091231.1, ENSG00000186047, ARHGAP20, FTX, CTXN2, ZNF503-AS1, AC144836.1, MAP3K7, TSPAN8, DTX3L, SIX3, TRIM50, PTTG1, SEC23A, TNNT2, ZDHHC14, ENSG00000268100, CEBPZOS, GOLGA5, BRMS1L, SDHAP2, CCL16,
PRKCZ-DT, RBM45, MDN1, ENSG00000276210, MRPS17, RNF149, NDRG2, THPO, GPR63, CPEB2-DT, C1QTNF8, ENSG00000225969, CPB2, RASAL1, ZNF347, RBM39, AC100861.2, VEGFB, RNA5SP60, CPE, SPSB4, ENSG00000235108, TRAPPC9, HLA-L, LINC01558,
DEGS2, RABL6, CDK13, CHILL1, OSTM1, SPECC1, MARVELD2, ENSG00000202360, LBR, DDX54, LINC02614, SERINC1, AC007731.3, CCDC110, IPO5, PHAF1, ZC3H13, ING4, LRRC8C-DT, ADD3, AC136628.4, ACSBG2, CFAP100-DT, TPM2, BPNT2,
TBC1D19, LINC02018, RAB42, ADAMTS15, DHX30, C19orf48P, TG, MT-ND2, CARD14, RPS6KA4, MIR17HG, AC243965.2, MTMR9LP, GOLGA1, SH3PXD2B, STAB1, INCA1, MPC1, THBS1, ENSG00000261485, TAFA4, HADHB, NIT2, LOC124904769, ENSG00000226822,
ZNF839, DDHD2, TMSB15B, GNB1L, FAM228B, MXRA7, AC007342.1, NFE2L1, AC093627.3, MYCBPAP, DPH2, CYCSP55, KRT10-AS1, ENSG00000258311, SLC38A9, CLN8-AS1, KYAT1, HSBP1, RNU4-2, ZNF17, NEDD8, AL451042.1, ENC1, RAD23B, LINC02321,
ENSG00000261717, MYDGF, MIR130AHG, NOP53, ENSG00000176124, SEZ6L, ANKRD6, ENSG00000273345, TARID, TRAM2-AS1, MACROD1, PIH1D2, ENSG00000264148, AC093010.2, MT-TY, ENSG00000270316, DNAJC25-GNG10, RN7SL363P, CLIC4, ZBTB26, DNAAF5, PPP3CB, H4C1, MCF2L2, PHC2,
ENSG00000106540, TRIM60, ENSG00000231513, FBH1, PRKCA, MX2, CNOT6, ANKRD30A, CDK5R1, CCDC18, ZNF341-AS1, ENSG00000231793, TCAM1P, TIMM50, EWSR1, PTGES3L-AARSD1, TMEM191B, TP53INP1, ZNF385A, RN7SL303P, SRCAP-AS1, ENSG00000255182, AC099066.1, DPH3, MARCHF6,
CEPT1, OS9, KIAA1614, DNAAF3, LOC124905170, LINC02328, NUP88, ENSG00000279692, LY6K, YAP1-DT, MIR99AHG, GFPT2, AL021408.1, CBFA2T2, ENSG00000267383, ACTL6A, ENSG00000250349, ATP6V0E1, MECP2, COMMD5, ENSG00000261427, ARHGDIG, TAF7, ABCA8, AK2,
SLC4A4, DOK3, ENSG00000233203, STAT1, TTC23L-AS1, TVP23B, HTR5A, ELP5, WDR76, LSAMP, BTAF1, ENSG00000277511, CARD11, ENSG00000263709, LOC100421257, MEMO1P4, CYP4X1, OPA3, ZDHHC13, TMCO2, GAS2L1, YWHAH-AS1, WDR70, SURF1, CLK4,
ARL6, AADAT, RAC3, ZNF850, NDUFA7, PSTK, XDH, TIMMDC1, AC083900.1, PRRC2C, CHKB-DT, ENSG00000228323, MIR4697HG, GLB1L3, RTL10, YTHDC2, IMPG1, SNORD84, NAB1, TARS2, FUBP3, AP5Z1, IGLVI-70, RAMAC, CCDC171,
AAAS, HECW2, LINC03126, WDR59, CCT2, PDE4A, AC117383.1, AC005972.1, ARHGEF2-AS1, SLCO3A1, AL157400.5, POMT2, LOC101929698, TSN, EPHB1, LETM1, ENSG00000259669, KISS1R, GMPPB, ENSG00000260774, ENSG00000243766, SSTR5-AS1, ENSG00000253266, UBXN7-AS1, AP3S2,
TRPC6P7, ATP6V0D1-DT, ENSG00000258457, INO80B-WBP1, ZBTB44-DT, AL691403.2, RRAGC-DT, SLC30A3, CHTF18, ENSG00000267432, TRIB3, DNM1, CYB5B, PRCD, PITPNB, AC012313.9, FOXL1, CA14, AGPS, PITPNA, TMEM69, RPS3A, LINC00607, RDX, ENSG00000272921,
RWDD2A, ENSG00000279557, MIR6745, MYH7, PRRG2, LOC124900402, KDM2A, WFIKKN1, MPP3, PIK3CB, ENSG00000233396, PDXDC1, CCDC24, TEAD2, MON2, TSTD1, LARS1, HYCC1, ENSG00000272693, PELATON, MOV10L1, LTBR, AL139384.2, MRTFB, ARTN,
TMEM202, HM13-AS1, MIR4470, SPRY3, GLMN, KCTD19, YPEL4, ENSG00000233098, KHDC1, RPL17, LOC101927377, ENSG00000243507, ENSG00000282827, ZMPSTE24, DDC, CBR3-AS1, Z82214.1, C16orf54, PALMD, FAM237A, RAPGEF5, ENSG00000224916, RNF11, TYW1, ZMIZ2,
PPP2R3C, ASB15-AS1, ENSG00000227713, OVOL1-AS1, ENSG00000265028, HOXB13, IDH1-AS1, ENSG00000231160, COPRS, TPH2, GABARAPL3, IL6R-AS1, ENSG00000250986, YWHAEP7, LOC100422399, OXSM, ZFP37, ZIC5, GOLPH3, KCNK15, ZBTB8B, CCDC136, AC027031.2, SLX4, PRMT2,
IL17RC, PATZ1, SUCLG2-DT, LSG1, ENSG00000238287, ENSG00000279935, AC005540.1, DHDH, SCPEP1, MAOA, PRELID1, ARIH1, ALG1, COA8, PNISR, ENSG00000270504, SMIM2-AS1, SFTA2, NEURL4, C1GALT1, ZEB2-AS1, AP003419.2, ZMAT5, PHF13, ARAP1,
AL645939.4, RNA5SP283, TMEM51-AS1, AKAP13, LRP4, HMGN1, ZG16B, AL138767.1, FAM168B, TH2LCRR, LINC00316, MICA, ZSCAN5A-AS1, GCNT2, ENSG00000279799, SAGE1, RANBP10, LOC102724159, PPP4R2, EIF2AK3-DT, PTAR1, SNHG31, GSS, FGFR1OP2, KANSL1,
AZGP1P1, USP37, STK4-DT, LOC105372988, PCDHB13, CRIPTO, CNOT1, SEMA4G, ENSG00000279407, PRKAB1, SNORA71E, MSANTD2, AC108134.3, MAG, ACER2, TNFRSF11B, B4GALT2, CCDC163, GDI1, REEP5, AC010261.1, IFIT5, MICAL3, C2orf76, DNAJA1,
DNAL1, FASTKD2, CACUL1, SLC35F2, MTMR10, NOTCH3, ANKRD34C-AS1, LMAN2L, SRI, IQCB1, DCXR, SLC25A16, AOC3, COMMD8, ENSG00000230290, RAB22A, ENSG00000251526, EML2-AS1, MYOM2, GPHRA, H3C4, ENSG00000275942, ENSG00000279711, XPO7, BCRP8,
FAM47E, RNF144A, CRYBA2, RPL38, LOC102724087, RNU4-38P, LINC01485, FES, ERICH6, ENSG00000272078, ENSG00000259467, RNY1P16, RPP40, CHST7, ENSG00000234174, ENSG00000212978, RNF150, TBC1D17, ENSG00000224407, PRSS27, TATDN1, AL109930.1, MED17, SNRNP40, AC022706.1,
POC1B-GALNT4, DPP8, B3GNT5, CEP83-DT, AC023509.3, FGF14, AC001226.1, LYRM4, SNX14, ENSG00000229143, CDH23, TRPC3, ENSG00000260173, ENSG00000226864, RELT, SLC2A13, GPI, CNP, RNU6-174P, NFKBIB, PDE3B, ENSG00000231881, ZNF484, ASIC1, GADD45B,
CFAP263, ELL2, PTGES2-DT, TMEM248, LOC124901990, AL732314.6, NTNG1, UBE2J2, SPINT1-AS1, TMEM223, ZNF664, STARD3, RPS23P5, CREB3L4, GRSF1, TUBB4A, WDR45, RNU6-842P, ANKRD39, CHMP2A, ZNF502, ELOVL5, LINC01684, SEPTIN7P9, RNA5SP20,
RMC1, AK7, CDC16, ESCO1, APOL2, AVL9, SMG1P5, LMNTD1, ENSG00000176654, GSTM1, TSPOAP1, CTSC, DEAF1, SORBS3, DTX4, ENSG00000230521, TRMT2A, PRICKLE3, HAUS5, UTP15, NDUFA3, PCSK1N, EYA1, LOC124903670, LOC105370460,
AC110769.1, ANKRD18B, FAXC, RNU5E-4P, HSPBP1, LDAF1, B3GAT1, OSGEP, MRPS6, BMPR1A, GALNT12, LINC01016, DERA, SNORD27, PPP1R26-AS1, BMS1, SREBF2, IFNL1, ALKBH2, ASB16-AS1, RHBG, FOXP1, ARHGEF19, DHX32, RN7SKP92,
ITM2B, ENSG00000226944, MARK1, LRRC63, PRPF38A, TMEM88, CHROMR, FUT5, ENSG00000231916, ANKRD55, LASP1NB, CRYBG2, SIRT1, ISM1, NEDD8-MDP1, PPIH, MIR4487, DOCK7-DT, CCDC184, CAPN7, ATP11A-AS1, C1orf105, ADRA1A, CHST2, APOH,
CDK5RAP1, LOC127814295, POLE, DHCR7-DT, ENSG00000230866, NDUFA12, IGLV2-33, SLC38A2, PCGF3, KLHL26, CDC42BPG, SLC25A29, UBE2H, TUBD1, NDRG4, ENSG00000257954, ZNF384, FBXL19, LMBRD1, LOC124900372, PRXL2A, TM4SF19, ENSG00000234509, LINC01315, GATA6,
ASNSD1, INTS4, DPH1, UBE2A, CHAF1B, ENSG00000251001, RPS12P10, ENSG00000250238, PLEKHB2, FAAP24, ZBTB5, MT-TP, ENSG00000255267, PTK6, KDM3B, LINC00602, PPIC, MED27, STEEP1, ENSG00000242444, ANKHD1-DT, ENSG00000279393, ARHGEF2, ENSG00000281873, TMEM9,
KRCC1, MBD4, RASAL2, GPRC5C, CLIP2, ABCG2, HMGB1P50, PRKD1, ARL4A, AC111149.2, REG1A, SAMD3, ZNF232-AS1, EEF2K, ZC3HAV1L, AC010654.1, ENSG00000256982, RNU4-81P, LINC01102, GLRX5, HDGFL3, HEXA-AS1, ATM, VGF, FARSA,
IGHVII-65-1, SCTR, LRRC2, SEPTIN7P1, ENSG00000249669, ENSG00000229167, POR, TRAJ7, TSHZ3, ANKRD20A3P, POLR1HASP, H4C12, CDK5RAP2, SNHG3, CYBC1, KIAA1958, HDAC7, CREB5, ILK, CRISPLD2, SURF6, TTC1, ENSG00000230258, ENSG00000255085, ENSG00000233058,
ENSG00000282996, APOOL, ENSG00000230647, ENSG00000274717, PSORS1C1, KBTBD11-OT1, DNPH1, AL391869.1, DGCR2, GDPD2, FMR1, ENSG00000234556, ENSA, ITGAX, TMEM39A, TDRKH-AS1, NANOS1, SPINT1, NUDT16-DT, SNTB1-AS2, SLC25A5, PRDX1, ENSG00000228340, DMXL2, RAD21,
JUN, HUWE1, SKIL, CERCAM, TMC5-AS1, AL031710.2, AL583852.1, LINC00668, AL583722.2, RABAC1, SLCO2A1, ENSG00000215838, KANSL3, CDC37L1, MCCC2, FIG4, LINC01317, GALC, RBM3, ENSG00000168852, ULBP3, AC026401.1, TLL2, PTTG1IP, C17orf113,
ENSG00000144785, SC5D, SNHG17, THAP12, ZNF558, ENSG00000276470, ENSG00000164053, LOC124900291, CHMP1B, ITGAE, DOK1, RNU4-1, ENSG00000234629, ENSG00000231566, ENSG00000275945, SLC7A8, ZNF425, CCDC154, HESX1, MTHFS, ZNF410, SQSTM1, ZBED5, AP001496.2, SIVA1,
MCM3, ENSG00000244627, UBE2O, AACS, FRG1JP, CHCHD2P1, ENSG00000260479, TMEM217, CFAP43, ZNF507, G3BP1, DGAT2L7P, SMO, HOXD13, LOC105377203, CWF19L2, DUSP15, SEC31B, LRRC37A11P, FABP5P5, RPL39, EIF4E2, MUC13, TCF4, ALDH3B1,
SLC17A5, ENSG00000241456, ASB9, LOC100130801, HSDL2, VEZF1, ENSG00000267852, ENSG00000279840, ENSG00000225975, ZFYVE19, ETV3, ENSG00000268061, PIGQ, PCAT5, ZBTB17, RPS27A, AC013549.3, PLGRKT, BZW1-AS1, PLEKHG3, BCLAF1, ATP8B1-AS1, ZC3H18, AC005785.1, PXMP2,
AFG2A, RMI2, ENSG00000267335, ACOX2, TOLLIP, WDR45B, PTPN22, NR2C1, AP005329.3, ZNF561, PCDHB18P, ZBTB40, TMEFF1, GCDH, HMGN2, ENSG00000186854, ENSG00000256664, AC009403.2, SYNGR1, ENSG00000222439, ZNF669, IGDCC4, AL009181.1, NUDT21, TMC6,
SDF2L1, SYNJ2BP-COX16, GLUL, ENSG00000235035, AKIP1, SLC6A15, MYO9A, ENSG00000244573, C3P1, ZNF276-AS1, SLC9A5, ANO1, ENSG00000265758, GLB1, SAMD8, UBE2Z, AC016773.1, DYNC1LI2-DT, PSMA2, ENSG00000253852, PTGER1, PCK2, USP25, TMEM150B, DNAI4,
AC079414.3, FBXO33, AKAP12, DICER1, ARHGAP26, BFAR, C2CD3, IGFBP1, DBN1, PCDHB17P, DGCR6L, ENSG00000231467, DBI, ENSG00000225650, ENSG00000235501, SLC11A1, SPAG8, ATP5PD, GPX2, KCNK4, KBTBD4, NUP214, DFFB, ZC3H7B, SNRPB2,
VMA21, LINC01671, C3orf86P, TTLL12, AL035420.3, MMP24, AL031432.3, LINC01169, ZNF587, FYB1, PDGFB, RGS18, ENSG00000237888, RANBP6, PROC, REXO1, RAB10, TM4SF5, SLC9A7P1, ARRDC2, SYF2, TTC5, ADCY4, GALT, ENSG00000229473,
IGF2BP2-AS1, ZBTB3, AK4, VPS41, SEPTIN7P2, ENSG00000278487, AL136309.4, NKX6-3, ENSG00000176659, APC2, B4GAT1-DT, C8G, UBALD2, ENSG00000273137, YIPF3, GYS2, CTNNA1-AS1, ENSG00000279073, STARD3NL, PER3, KIF2C, CLSTN2, XRCC4, IFIT1, SEMA6D,
H1-10, AC004637.1, OAT, C19orf12, RNA5SP242, IFNGR1, DLG2, TNFSF10, SELENOK, AC015712.1, ZNF295-AS1, NETO1, COQ9, AC242426.2, TTLL3, STXBP5-AS1, INTU, ENSG00000254779, QSOX1, EN2-DT, ZBED8, PDK2, GPR179, MR1, LTBP1,
SLC36A3, DAXX, ATP6V1D, NFKBIZ, ZNF793, ING2-DT, MRPL2, LOC729732, SEMA6A, UGT2A3, ENSG00000270419, LOC100287290, ZNF556, RPL13AP27, RPL37A-DT, KRT18P59, GINS2, PRDM9, EFNB1, MYH7B, GAB2, CRYZ, LINC03146, ADIPOR1, CCDC32,
RPN1, VWA8-AS1, Z93241.1, ENSG00000259687, ADGRD1, ENSG00000246323, CHST8, TOB1, ENSG00000150526, GGH, LOC105274304, UQCC4, FOXO1, MRPL22, HNRNPU, PDCD4, CDK10, MIR548AW, ARCN1, H2AC7, CDK11B, ARF3, MCM8, AC018761.1, E2F8,
AL133343.1, RNA5SP200, SPATA32, USHBP1, ENSG00000226330, ENSG00000282870, OTUD4, ENSG00000230091, C1QTNF1, FAM20A, BIRC7, MIR3178, SLC25A35, PPP4R3B, DUSP2, PRKCH, ENSG00000064489, ANO10, SRSF11, SGF29, ENSG00000262352, FAM50B, MTTP, GRTP1, ANG,
RNF122, PIGK, LINC02226, PRPS1, MT-ND6, ENSG00000215177, BCAP31, PALS2, ACTR3B, AL050403.2, ENSG00000226664, RPS5, TXNDC11, ENSG00000252211, IRGQ, STARD9, ENSG00000257488, DDX59, MRPS9-AS1, AC021678.2, RN7SKP168, ERN1, IQSEC3, CFAP97P1, MTND3P25,
H2BC4, SNORA48, DGKI, ADAMTS7, ZFY, AC090193.1, RNU7-54P, ENSG00000254554, LOC124904671, MTRFR, GEMIN7, AC079352.1, EIF2AK3, AL135818.2, FBXO6, LACTB2, MARCHF9, CTDP1-DT, ENSG00000276185, GPSM1, LDLRAD3, PRND, TRAK1, XAB2, MAPKBP1,
PPP5C, TIGD4, NASP, TIMM44, AL583810.2, AC020891.2, CCR7, MAPK12, COL2A1, ZBTB24, LINC00941, CLPTM1, LOC196469, TMEM147-AS1, ENSG00000242797, OCIAD1, DPEP2, MMP25, IFT57, ZNF66, CXCL12, COX14, ENSG00000232202, DIP2B, SARM1,
AC010319.5, AC003991.1, RPUSD1, HIST1H3B, FDX1, HOXC4, BMP1, AC018521.7, NR4A3, ORM2, S100P, NSMCE4A, NUMA1, PAPSS1, FOXD1, ASAP1, BRWD3, ZHX1, UBN1, RYR2, ENSG00000283430, RPSAP54, GLG1, RPP25, FLCN,
CCDC74A, IPO8P1, CHAF1A, AF131216.4, TAPT1-AS1, ZNF786, TMEM70, GPR78, PHYKPL, HSD17B4, MZB1, C2CD2L, AL844908.2, CYB561A3, MEIS1, NBEAL1, PGAP3, ENSG00000276116, AC124067.4, MAL2, TGIF1, DR1, ECPAS, CRACR2A, SEZ6L2,
ENSG00000259079, EPHA4, LONP1, ZNF407, AZGP1, AC006449.2, ENSG00000259054, LSM8, ENSG00000261147, ENSG00000273571, MIR219A1, EP300, PTPRC, RILPL2, LINC00862, FBLN2, MED4, ASTE1, PCSK4, ENSG00000237655, LINC01260, CEP63, TP53BP2, DYRK1B, IGHV7-34-1,
ENSG00000224418, RPL23AP8, MTND1P15, ENSG00000233492, TDRD7, ENSG00000259826, FBXO43, DDX50, RSPH4A, IRAK1, MIR4513, EMC1, LOC105375614, ZNF780A, TNIP2, CD79A, RNU2-17P, SUSD2, ENSG00000271025, METTL15, AL355870.1, IL15RA, KARS1, WNK1, RASSF3-AS1,
POPDC1, ATG16L2, MME, HSPA2-AS1, SEC61B, CELSR3, AC015849.2, COX6B1, ATP23, MRPL12, RIC8A, CUEDC2, STIL, LINC01082, CRHR1, BCKDHB, OSBPL3, RPSAP31, ENSG00000239523, CD19, PLEKHA5, GPR176-DT, GLDN, MT-TR, MIR584,
VWA7, OR7A19P, ENSG00000142539, PTPN6, ENSG00000116957, CRTC2, ZXDC, FAM161B, ENSG00000275944, ATP5MC1, ANGPTL1, ENSG00000267001, FTH1P29, MYO1E, H4C11, PRKACA, STKLD1, RCN2, PXN-AS1, KRT7-AS, DICER1-AS1, CMPK2, SEC22C, ENSG00000234695, PYCARD,
AC022098.2, ZNF391, EXPH5, SLFN13, MORN4, TRAPPC4, JPT1, RPS2P32, GPR17, SIRT4, DSCAML1, SLC4A3, ENSG00000226803, TMED9, EEF1E1, AKAP7, ENSG00000237609, AL161772.1, CHEK2, PELO-AS1, HOXC-AS1, ENSG00000281010, CHST12, SRP68, AP001469.3,
STARD4, FOXC2, CALM2, IL27RA, SUPV3L1, SMNDC1, MAPK9, ENSG00000272772, MAP2K1, LINC01600, AL117378.2, ENSG00000244513, RNASEK, RBFOX3, SAP30L, ENSG00000275294, ENSG00000168746, FAS, FSTL3, ENSG00000267581, CYP4F29P, AC091965.1, PLXNB1, RPUSD2, SMG6,
FIGNL1, AL158832.1, RBM26-AS1, SLC44A4, OR9G1, PTPRA, VPS37C, EFNA1, CYP4F11, PTGR2, LY96, LOC100507336, RALGPS2, ENSG00000273596, ZNF224, H3C5P, GTF3C2-AS2, ENSG00000235021, LIG1, ENSG00000254427, RBMXL1, LHFPL6, TEAD4, LHFPL2, E2F3,
TRGV8, ZNF213, ENOX2, RNMT, TMEM147, AC016831.1, DDX46, WDFY2, ZFAND4, ZNF660, PKD1P3, TTI1, MIR153-1, DTWD1, FBXO2, DOCK10, ANKMY2, LINC01852, PSRC1, FBXO48, IGF2BP1, COL1A1, SKIDA1, AC024610.2, THAP11,
ANKRD28, ENSG00000125514, ENSG00000266575, MIR7973-1, CMC1, RN7SL30P, TNNI2, SORD, SPRYD4, VMP1, CYP2AB1P, AC105105.1, LINC01923, SPART-AS1, TEX2, FCN1, NLN, OBSCN, RPL12P3, LINC01436, RHBDL2, KHDRBS1, CLINT1, C1orf35, TXNDC16,
CDK16, ACY1, ATXN7L3B, EXOSC8P1, ACSS3, ENSG00000241621, CHEK1, NNT, POLD3, CLK2, ENSG00000234680, AMER3, LSM6, CEL, PIBF1, ENSG00000248740, SRSF4, ALYREF, LHFPL4, ATP6V1A, DNAJB1, NUFIP2, CLU, ENSG00000248235, ZMYND19,
SP140, OAZ1, UGGT1, ENSG00000225914, OXA1L-DT, ENSG00000271200, NUS1, ENSG00000166272, LURAP1L, ENSG00000258647, DHX35, SMIM30, CCDC22, ITPKA, LMBR1, RPL9, BIN3, AATBC, FBXO16, H3P11, NALCN-AS1, FCHSD1, PRSS23, MTRES1, PTDSS2,
PABIR2, MRPS14, AC108488.1, LINC01409, MTM1, ENSG00000267533, CYSRT1, WDR91, KIF21B, SCAANT1, KDM6A, DSTN, SESN1, OGFRL1, ANAPC1, NBPF11, KIF5C, ENSG00000279253, CFAP276, NT5DC3, LOC124902803, SIRT7, CETN3-AS1, ROCK1P1, ENSG00000119812,
PSMD1, PRELID2, PTGES2, RASSF8, LYSMD3, PHF1, H2BC16P, WARS1, HSH2D, ELP6, ABHD10, FKBP10, SGO1, C1D, TAPBP, NFU1, ENSG00000282381, BTBD7, ENSG00000232504, AC005229.4, NLRC3, RBM25, PYCR3, AL590867.1, FXYD6,
NAGA, PELI1, STX1B, NEUROD4, UQCRH, AP000347.2, LRRC75B, ZIM2-AS1, TINAGL1, CLASRP, AC137590.2, SEC23A-AS1, ARRB1, H2BC11, GTF2E2, LAT2, METTL17, TEN1-CDK3, AC015818.2, RPS4XP16, ENSG00000255864, ACCS, AC074327.1, UBE2Q2P6, A1BG,
AC008753.2, COPS2, EDEM3, RAD18, CCDC134, NDUFB4, ENSG00000231856, OCRL, PCYOX1L, RNF125, IRF8, GAS1, MISO1, RNF41, CWC25, CHIT1, LNPK, ENSG00000245904, ITGA1, MTMR12, AKT1S1, STAU2-AS1, ENSG00000258605, MIR6892, AUTS2,
TXNDC15, MPDU1-AS1, ZNF625, MIR203A, ENSG00000197912, GFOD1, SLA2, AC091271.1, ATAD2B, RAB37, HVCN1, C2CD4A, SCRIB, RNU6-821P, FRAT1, ZEB2, HPN, CLTA, PCDHA7, ZBTB45, RPL32P3, THOP1, MC3R, SZT2, ACSL1,
KLHL42, SLC22A9, EPSTI1, PCDHB10, SMC2, ENSG00000283618, LINC01707, ENSG00000273257, LINC02068, AL121790.2, KRTCAP3, ENSG00000267340, ENSG00000229186, AC007663.4, ENSG00000263627, MDK, ENSG00000250432, DDX49, RPF2, ZNF767P, SLC35A1, FPR1, PPP3CA-DT, ENSG00000280120, VPS35L,
AC011676.1, SORT1, FBXL15, TBX6, ASAP2, LINC00662, LINC02236, FAM217B, TTC31, SNCAIP-AS3, ZFHX3-AS1, KRTAP2-5P, LINC01812, MB, SDAD1, ZNF747-DT, ENSG00000259560, ZNF227, TMEM126A, RPL23A, FREM2, SEC63, CACNG7, BDH1, AC023790.2,
SFTPC, ATP7B, ENSG00000216331, RNH1, AC005920.1, ZNF493, NME9, IQCN, CPT1B, AF241725.1, ZMYM5, DBP, LNCMB1, PABIR3, LMO1, NUP155, TXNRD1-AS1, NR2F6, SNX5, ELFN1-AS1, PSMA7, ENSG00000238123, GUSBP1, DLG5, KAZALD1-DT,
AC021422.1, ENSG00000262099, IL36A, AP1M2, SATB2, AC104521.1, MITF, ISCU, MICU3, U47924.2, ENSG00000214439, AC027307.1, HNRNPA3, DPY19L2P1, TAF12, GAS2L3, FBXO39, AC091062.1, RN7SL525P, NGDN, PBRM1, SMCHD1, CFAP99, BCYRN1, ENSG00000272980,
ARHGEF10, AC100778.1, ESRP1, UBAP1L, TANGO6, FAXDC2, STAR, AC093702.1, HRH3, ENSG00000250644, ZNF41, ENSG00000280277, C2CD4C, AL139246.5, PLA2R1, AL451049.1, MORC2-AS1, S100PBP, ZNF747, TUFT1, TIGD2, RFX5-AS1, ANXA1, ZNF84-DT, AL162591.2,
PCNA, AC073263.2, PKHD1L1, LOC105371062, CCDC25, ADAT2, ZBED4, CLDN14-AS1, UACA, ARID4B, ENSG00000217372, AL928654.2, BIK, H2BC27P, FRMD8, NUDCD2, KLHDC9, ATP6V1B1-AS1, SLC25A26, MIR6832, ENSG00000245526, SYNGAP1, LPAR5, SNHG11, PLAG1,
SERINC4, AC048341.2, POU2F2, ENSG00000261691, SCNN1G, RNF20, ACVR1, SCIMP, ZNF254, ZDHHC9, ENSG00000270775, SYNCRIP, L2HGDH, DCHS2, FZD7, RN7SL132P, GLB1L, ENSG00000280187, CHCHD5, SOWAHB, BMS1P1, CD2AP, AIG1, TXNL1, COX7B,
RPAP2, ATL3, RRAGA, SFXN2, REX1BD, NANOS3, MEIOB, ENSG00000258668, RPL14, ATN1, AHCYL2, RNU6-506P, RPL41, HTR2A, TVP23C-CDRT4, PVR, COIL, ENSG00000246250, ID2-AS1, EPO, GMFG, CHRD, ENSG00000260430, CHCHD3, RAD51AP2,
CARF, RPL31P46, RIMKLA, RABEPK, ZNF542P, SMARCC2, PPP1R8, C1orf53, TGDS, FCSK, ZPR1, TEX9, TRBV8-1, ENSG00000253445, TRAPPC8, FGF20, RSF1, ZNF678, ZNF408, RNU6-284P, DOCK7, TAF1A-AS1, RN7SKP258, ENSG00000248275, ENSG00000276089,
RSAD1, ARV1, MIS18A, NCLN, RMDN3, RPL4, AC073050.1, FLOT2, SDF4, ZNF260, EIF4A2, SMPD3, LINC01391, ZNF518A, TNKS2, KHSRP, ZNF771, DCK, SRR, ENSG00000267422, WDR13, FIRRE, CFAP61, AFG3L2, SMIM7,
AL353581.1, CRLF3, ENSG00000258754, SMKR1, ABCC1, SPTSSA, SERPINI1, UPB1, DAGLA, UBE2C, SCNN1D, ENSG00000260249, PACS1, FAM216A, DPEP3, MRTFA, SERGEF, PAX7, AC004771.4, PRPSAP2, GRHPR, ENSG00000258465, LINC02569, CD93, NIF3L1,
SART3, SPATA13, AL133396.2, HAUS8, IFT20, ACTR10, DTNB, ENSG00000269646, TMEM184C, MIR3180-4, ENSG00000255159, ENSG00000144455, SLC39A9, MIR762HG, MIR3684, CENPC, ACTA2-AS1, FRMD3-AS1, OLFM2, MATCAP2, ZNF396, INO80D, PSMB10, FOSL1, RPL26L1-AS1,
ENSG00000227589, LINC01392, CLSTN3, PARP9, TAF1, GTPBP1, B4GALT3, KAT2B, LINC03065, PDCD11, RNU1-1, MINPP1, ZNF708, FAM66B, GALNT14, NQO2, AC011815.1, AP002433.1, ZNF79, IL11, GNAQ, GFOD2, SYNC, DCLK2, ZMYM6,
BCO2, GRAMD4, GAS5, SYN2, ENSG00000260057, AC093503.1, STAT2, ST3GAL5, TBC1D15, KLHL9, ENSG00000235790, SPEF2, PPP2R2D, GID4, LINC01778, SPMIP6, NDUFV2, LDB1, LOC100996437, EFEMP2, AC005740.4, IGSF10, KCTD5, NDFIP2-AS1, CHKB,
ENSG00000267322, MMP11, ATP6V1C2, STAG3L1, TTC8, TBC1D22B, ENSG00000267314, ANXA2R-AS1, WFDC11, ENSG00000230911, FCHO2, ALDH6A1, SAC3D1, FAM169A, MASTL, ENSG00000182814, ENSG00000283321, RBM28, SRP19, ZNF890P, PANK1, LIMA1, ENSG00000226220, AC016735.1, RNF6,
MRM3, OPRM1, STX3, PICALM, ALG3, KANK1-AS1, MTERF1, DOK6, LINC00937, CASP10, BRAF, ARF6, DYNLRB1, FLJ13224, LTV1, SSMEM1, GEM, CDCA8, ENSG00000236936, NMRAL1, BCDIN3D-AS1, FBXL4, MEI1, MYCBP, LOC100422300,
ZNF320, RBM12B-DT, RHEX, GABBR2, ZCCHC8, TMEM192, CD81-AS1, ETV6, ENSG00000251131, MNT, ENSG00000254215, FGF9, GOLT1B, PPARA, TCF7L1-IT1, RNF227, DHRS3, MRFAP1, AC002310.2, LINC02011, TAMALIN, MRE11, MIR5694, SAT1, ENSG00000260209,
IRAK3, ENSG00000228695, SLC25A22, MAGT1, SANBR, CD27, TRIM15, ENSG00000239719, KIAA2013P1, RWDD3-DT, PCMTD2, TTR, MST1R, ENSG00000256407, AL049775.2, ABT1, MAP3K6, PSMD6, HPF1, CCN1, LONRF3, SERBP1, MIR4291, ATG4D, NDST1,
FLVCR2, IL40, ENSG00000272734, GSTO1, OTUB1, JAK3, ENSG00000273331, PHIP, CORO7-PAM16, DDX11-AS1, ITPKC, CDCA5, MIR4740, ANXA2, CXXC4, SLC44A3-AS1, TKT, LARP7, MIR548AQ, ARIH2, MPHOSPH8, ZSCAN30, AC004231.3, KDM4C, AC139530.1,
DCUN1D3, ENSG00000279592, TRPM8, G6PC1, RND2, RRAGD, TP53I3, CRABP1, MTND4P12, MAP7-AS1, CKAP2L, ARID3A, PTEN, GCSH, ATAD5, KCNN3, EPHA5, SLC30A7, ACYP2, CYP3A43, RUMY1, AP000892.1, TSGA10, CLEC4OP, SLC12A9-AS1,
HK2, LINC01013, RNU6-323P, RPL30, DDA1, ENSG00000227201, CLDN2, LOC124900476, RPS23, SH3PXD2A, LMBRD2, EPHA1, CHAC2, PDZD8, NUP50, HOXA-AS3, RN7SK, SEM1, HES6, ENSG00000259160, ENSG00000259353, TMEM68, RANBP3, MBTPS2, USP22,
MPZL1, PRECSIT, TTC41P, LINC00574, ENSG00000273155, ENSG00000231150, DNTTIP1, P3H2, TMEM253, S100A16, CNPPD1, FUZ, RNU6-1216P, TET3, ENSG00000243491, KIFC3, SLC11A2, ENSG00000271113, PLEKHB1, GTF3C4, CNGA1, SNX20, C10orf90, ENSG00000225672, AC114730.1,
MITD1, AC025262.1, CCNP, ERCC3, FLVCR1, PSMC4, BEGAIN, WNT5A, LINC01569, ENSG00000271938, PICSAR, GNG7, PES1, ZNF229, CLNK, SLC2A1, AEBP1, VAV3, SPATA2, AL354813.1, ACSM2B, ARHGEF9, AC009720.1, PTPRM, AC068987.2,
KLHDC10, ENSG00000275688, NUDT13, ACAA1, ENSG00000283151, ENSG00000260608, MIR3939, MYCBP2, FARP1, PTPN12, LOC100533997, CA1, GIHCG, SBF2, AL392086.1, RETREG1, ENSG00000255193, TCF24, TOMM20L, RECQL5, USF3, ALDH3A1, TRERF1, ENSG00000236405, PLPPR1,
MERTK, PRP4K, MLYCD, ANKRD1, SLX4IP, CX3CL1, EIF2AK1, TTC21A, DHX38, RNA5SP532, PARG, H2BC18, HEYL, STUM, AC245014.1, LRRC71, CACNA1G, SLC2A9-AS1, CEP95, RNF185, STX8, KCNIP1-AS1, DHX16, HGSNAT, ZNF235,
TRIM40, TMOD1, ENSG00000228750, AC010401.1, TULP4, SAMM50, TASP1, AC022154.1, EIF4G1, IL18BP, AGAP1, FLNB, MS4A1, DPP7, ENSG00000274214, JTB, GTPBP4, ENSG00000240875, GBP3, ENSG00000229401, CASC2, FABP5, AL512604.3, NAA30, EHD2

Factor: GABPA (GA binding protein transcription factor subunit alpha)
